Organism: Homo sapiens
Source: Harmonizome dataset DrugBank Drug Targets
Set type: drug
Association: protein-drug associations by manual literature curation
Measurement: association by literature curation

Genes (13):
HTR2A, CYP2C8, CYP2A6, KCNH2, CYP2C9, HTR3A, CYP1A2, CYP3A5, HTR4, CYP2C19, CYP3A7, CYP2D6, CYP2B6

Gene set: Cisapride
The amide resulting from formal condensation of 4-amino-5-chloro-2-methoxybenzoic acid with cis-1-[3-(4-fluorophenoxy)propyl]-3-methoxypiperidin-4-amine. It has been used (as its monohydrate or as its tartrate) for the treatment of gastro-oesophageal reflux disease and for non-ulcer dyspepsia, but its propensity to cause cardiac arrhythmias resulted in its complete withdrawal from many countries, including the U.K., and restrictions on its use elsewhere. (Chemical Entities of Biological Interest Ontology, CHEBI_3720)
Link: http://www.drugbank.ca/drugs/DB00604
